Phenotype: protein/peptide modification: decreased (monensin A)
Species: Saccharomyces cerevisiae S288C
Database: Saccharomyces Genome Database phenotype annotations
Parent terms: is a protein/peptide modification: decreased

Genes whose perturbation gives this phenotype (26):
- ARC18 (Arc18p): null, classical genetics, reduced processing of Prc1p to mature form; processing is further reduced in the presence of monensi PMID:18612650
- VPS63 (Vps63p): null, classical genetics, reduced processing of Prc1p to mature form; processing is further reduced in the presence of monensi PMID:18612650
- VPS1 (dynamin-like GTPase VPS1): null, classical genetics, reduced processing of Prc1p to mature form; processing is further reduced in the presence of monensi PMID:18612650
- CHC1 (clathrin heavy chain): null, classical genetics, reduced processing of Prc1p to mature form in the presence of monensin PMID:18612650
- FAB1 (1-phosphatidylinositol-3-phosphate 5-kinase): null, classical genetics, reduced processing of Prc1p to mature form; processing is further reduced in the presence of monensi PMID:18612650
- VPS61 (Dubious open reading frame; unlikely to encode a functional protein, based on available experimental and comparative sequence data; not conserved in closely related Saccharomyces species; 4% of ORF overlaps the verified gene RGP1; deletion causes a vacuolar protein sorting defect): null, classical genetics, reduced processing of Prc1p to mature form in the presence of monensin PMID:18612650
- VPS74 (Vps74p): null, classical genetics, reduced processing of Prc1p to mature form in the presence of monensin PMID:18612650
- TAF14 (TATA-binding protein-associated factor TAF14): null, classical genetics, reduced processing of Prc1p to mature form; processing is further reduced in the presence of monensi PMID:18612650
- YPT6 (Rab family GTPase YPT6): null, classical genetics, reduced processing of Prc1p to mature form; processing is further reduced in the presence of monensi PMID:18612650
- SAC6 (fimbrin): null, classical genetics, reduced processing of Prc1p to mature form in the presence of monensin PMID:18612650
- VPS41 (Vps41p): null, classical genetics, reduced processing of Prc1p to mature form; processing is further reduced in the presence of monensi PMID:18612650
- EAF1 (Eaf1p): null, classical genetics, reduced processing of Prc1p to mature form; processing is further reduced in the presence of monensi PMID:18612650
- VAM6 (Vam6p): null, classical genetics, reduced processing of Prc1p to mature form; processing is further reduced in the presence of monensi PMID:18612650
- SNF7 (ESCRT-III subunit protein SNF7): null, classical genetics, reduced processing of Prc1p to mature form; processing is further reduced in the presence of monensi PMID:18612650
- SYS1 (Sys1p): null, classical genetics, reduced processing of Prc1p to mature form in the presence of monensin PMID:18612650
- MON1 (guanine nucleotide exchange factor MON1): null, classical genetics, reduced processing of Prc1p to mature form; processing is further reduced in the presence of monensi PMID:18612650
- TLG2 (t-SNARE syntaxin TLG2): null, classical genetics, reduced processing of Prc1p to mature form; processing is further reduced in the presence of monensi PMID:18612650
- RCY1 (Rcy1p): null, classical genetics, reduced processing of Prc1p to mature form; processing is further reduced in the presence of monensi PMID:18612650
- VPS25 (ESCRT-II subunit protein VPS25): null, classical genetics, reduced processing of Prc1p to mature form in the presence of monensin PMID:18612650
- VAC14 (Vac14p): null, classical genetics, reduced processing of Prc1p to mature form; processing is further reduced in the presence of monensi PMID:18612650
- VAM7 (Vam7p): null, classical genetics, reduced processing of Prc1p to mature form; processing is further reduced in the presence of monensi PMID:18612650
- CCZ1 (Ccz1p): null, classical genetics, reduced processing of Prc1p to mature form; processing is further reduced in the presence of monensi PMID:18612650
- BTS1 (farnesyltranstransferase): null, classical genetics, reduced processing of Prc1p to mature form in the presence of monensin PMID:18612650
- RIC1 (Ric1p): null, classical genetics, reduced processing of Prc1p to mature form in the presence of monensin PMID:18612650
- VAM3 (SNAP receptor VAM3): null, classical genetics, reduced processing of Prc1p to mature form; processing is further reduced in the presence of monensi PMID:18612650
- RGP1 (Rgp1p): null, classical genetics, reduced processing of Prc1p to mature form in the presence of monensin PMID:18612650
